# larval salivary gland

Organism: Drosophila melanogaster
Source: FlyBase phenotype annotations (phenotypic class, or the anatomical structure affected)

Genes whose perturbation gives this phenotype (5):
- LamC (Lamin C): LamC<hs.PS> (conditional ts) PMID:10222127
- l(3)tl (lethal (3) tumorous larvae): l(3)tl<1>
- gt (giant): gt<1>
- chico (chico): chico<unspecified> PMID:11069885
- S6k (Ribosomal protein S6 kinase): S6k<l-1> PMID:11069885
